Gene list: Lung V2 (HLCA)-ann Level 2-Fibroblast Lineage
Species: Homo sapiens
Database: Enrichr library Azimuth 2023
Set type: marker genes of a cell type
Resource: https://azimuth.hubmapconsortium.org/

Genes (9):
C1S, DCN, COL1A2, CALD1, COL6A1, MGP, IGFBP7, SPARC, LUM
